# Toxoplasma gondii infection

Organism: Homo sapiens
Source: miEAA, MNDR precursor

microRNAs (14):
hsa-mir-106a hsa-mir-106b hsa-mir-132 hsa-mir-146a hsa-mir-155 hsa-mir-17 hsa-mir-18a hsa-mir-18b hsa-mir-19a hsa-mir-19b-1 hsa-mir-19b-2 hsa-mir-20a hsa-mir-20b hsa-mir-93
